microRNA set: GO0000146 microfilament motor activity
Species: Mus musculus
Database: miEAA, miRWalk GO mature

microRNAs (13):
mmu-miR-124-3p, mmu-miR-15a-5p, mmu-miR-181a-5p, mmu-miR-19b-3p, mmu-miR-1a-3p, mmu-miR-223-3p, mmu-miR-24-3p, mmu-miR-301b-3p, mmu-miR-30e-5p, mmu-miR-340-5p, mmu-miR-541-5p, mmu-miR-758-3p, mmu-miR-9-5p
